Organism: Mus musculus
Source: Alliance of Genome Resources disease annotations
Evidence codes: IEA electronic annotation

Associated genes (1):
- Rgs9bp (regulator of G-protein signalling 9 binding protein): implicated via orthology, IEA based on RGS9BP (Hsa)

Disease: bradyopsia 2
A braydopsia that has material basis in homozygous mutation in the RGS9BP gene on chromosome 19q13.
Identifier: DOID:0070364
Synonyms: PERRS2; prolonged electroretinal response suppression-2; RGS9BP-RELATED DISORDERS
Parent terms: is a bradyopsia
